Organism: Saccharomyces cerevisiae S288C
Source: Saccharomyces Genome Database phenotype annotations

Genes whose perturbation gives this phenotype (1):
- RPN4 (stress-regulated transcription factor RPN4): null, classical genetics, YPD PMID:32157425

Phenotype: resistance to chemicals: decreased (propan-2-ol)
Parent terms: is a resistance to chemicals: decreased
